Organism: Mus musculus
Source: miEAA, miRTarBase mature

microRNAs (10):
- mmu-miR-671-5p
- mmu-miR-3082-5p
- mmu-miR-139-5p
- mmu-miR-546
- mmu-miR-759
- mmu-miR-1199-5p
- mmu-miR-511-5p
- mmu-miR-129-5p
- mmu-miR-877-5p
- mmu-miR-5135

microRNA set: Pphln1
